FAM174B
Homo sapiens, miEAA, miRTarBase mature

microRNAs (17):
hsa-miR-1243, hsa-miR-125a-5p, hsa-miR-125b-5p, hsa-miR-345-3p, hsa-miR-3654, hsa-miR-4319, hsa-miR-4328, hsa-miR-4446-5p, hsa-miR-4668-5p, hsa-miR-4732-3p, hsa-miR-4755-5p, hsa-miR-5006-3p, hsa-miR-670-5p, hsa-miR-6767-3p, hsa-miR-8064, hsa-miR-8485, hsa-miR-93-3p
